Disease: linear skin defects with multiple congenital anomalies 2
Species: Rattus norvegicus
Database: Alliance of Genome Resources disease annotations
Description: A linear skin defects with multiple congenital anomalies characterized by linear skin defects, microcephaly, facial dysmorphism, and other congenital anomalies that has material basis in heterozygous mutation in the COX7B gene on chromosome Xq21.1.
Identifier: DOID:0111877
Synonyms: APLCC; COX7B-RELATED CONDITION; LSDMCA2; reticulolinear aplasia cutis congenita with microcephaly, facial dysmorphism, and other congenital anomalies
Parent terms: is a X-linked dominant disease; is a MLS syndrome; is a microcephaly; is a ectodermal dysplasia; is a Craniofacial Abnormalities
Evidence codes: IEA electronic annotation

Associated genes (1):
- Cox7b (cytochrome c oxidase subunit 7B): implicated via orthology, IEA based on COX7B (Hsa)
